chemokine receptor transport out of membrane raft
Mus musculus, Gene Ontology annotations

The directed movement of a chemokine receptor out of a membrane raft.

Identifier: GO:0032600
Synonyms: chemokine receptor translocation out of membrane raft; chemokine receptor transport out of lipid raft
Parent terms: is a protein transport out of membrane raft; is a chemokine receptor transport within lipid bilayer
Aspect: biological process
Evidence codes: IMP mutant phenotype

Genes annotated directly (1):
- Cd24a (CD24a antigen): involved in, IMP PMID:16390867
